# tRNA(Ser) (uridine(44)-2'-O-ribose)-methyltransferase activity

Organism: Schizosaccharomyces pombe
Source: Gene Ontology annotations
Aspect: molecular function
Evidence codes: IEA electronic annotation

Catalysis of the reaction: Catalysis of the reaction: S-adenosyl-L-methionine + uridine44 in tRNASer = 2'-O-methyluridine44 in tRNASer + H+ + S-adenosyl-L-homocysteine.

Genes annotated directly (1):
- trm44 (tRNA (uracil-O(2)-)-methyltransferase): enables, IEA

Identifier: GO:0141101
Synonyms: tRNA(Ser) (uracil(44)-2'-O-)-methyltransferase activity; tRNA(Ser) (uridine(44)-2'-O-)-methyltransferase activity
Parent terms: is a tRNA (uridine) methyltransferase activity
